Gene set: TUHR10TKB
Species: Homo sapiens
Database: Enrichr library DepMap WG CRISPR Screens Broad CellLines 2019
Set type: genes whose CRISPR knockout reduces the fitness of a cancer cell line
Resource: https://depmap.org/

Genes (459):
ABCG1, ABT1, ACAD9, ACD, ACHE, ACLY, ACTR5, ADNP, ADSS2, AHCYL1, AMBRA1, AMD1, ANKRD11, ANKRD17, APC, API5, ARF1, ARL8B, ARMC5, ASNS, ATG101, ATIC, ATMIN, ATP1B3, ATP5F1A,
ATP5MG, ATP5PB, ATP5PF, ATPAF2, BCAS3, BIRC6, BOD1L1, BOLA2, BORCS8, BRAP, BRAT1, BRD2, BRD8, BRIP1, BRPF1, C16orf86, C17orf58, CAD, CARM1, CARS2, CBLN1, CCDC12, CCDC137, CCDC30, CCNB1IP1,
CCND3, CD2BP2, CDCA3, CDIN1, CDK4, CDKL2, CEP295, CHAMP1, CHCHD3, CHI3L2, CHRND, CIAO2A, CIP2A, CLPP, COA3, COA5, COA6, COG7, COMMD8, COPS9, COQ3, COQ5, COQ6, COQ7, COX10,
COX11, COX16, COX18, COX19, COX20, COX4I1, COX6A1, COX6B1, COXFA4, CRAMP1, CREBBP, CS, CSNK2A1, CTDSPL2, DARS2, DAZAP1, DCAF4, DCPS, DDX19B, DDX28, DERL2, DHRS7B, DHX30, DHX38, DLD,
DLST, DMAC1, DNAAF5, DNAJA1, DNMT1, DPH1, DPH2, DPH5, DSCC1, DUSP22, EAPP, EED, EEF1E1, ELOA, ELOF1, EMC6, EP300, ERCC4, ESCO2, FAAP100, FADD, FANCA, FANCC, FANCF, FANCG,
FANCM, FBN3, FBXO7, FBXW12, FCGR1BP, FDX1, FDX2, FECH, FH, FOXRED1, FRZB, FUBP1, FZR1, GABPB1, GADD45GIP1, GATAD2A, GATB, GATC, GCSH, GET4, GFM2, GGT1, GLRX3, GLS, GOLGA6L10,
GOT2, GTPBP10, GTPBP8, H1-4, H2AC14, H2AC18, H2AC7, H2BC10, H2BC12, H2BC15, H2BC18, H2BC21, H2BC3, H3C8, H4C12, HEATR3, HES2, HMBS, HNRNPA2B1, HNRNPCL1, HSPA8, IBA57, INO80B, INTS12, IPO5,
IPPK, IREB2, IRF4, ITGAV, ITPK1, IWS1, KIF18B, KLF7, KMT2A, KNTC1, KRTAP10-1, KRTAP10-9, KRTAP19-3, KRTAP21-1, KRTAP4-7, LCE1E, LCMT1, LDLR, LIAS, LIG3, LIN54, LINC02868, LIPT1, LLPH, LPCAT3,
LRRC75A, LTB4R, LTB4R2, LUC7L2, MAD2L1BP, MALSU1, MAP2K7, MAPRE1, MARCHF5, MARCHF6, MCAT, MDH2, MDM2, MEAF6, MECR, MED24, MEN1, MGAT1, MGRN1, MIB1, MICOS13, MINDY2, MMP17, MRM2, MRM3,
MRPL22, MRPL23, MRPL24, MRPL30, MRPL37, MRPL44, MRPL46, MRPL47, MRPL48, MRPL51, MRPL58, MRPS15, MRPS17, MRPS18C, MRPS2, MRPS28, MRPS30, MSL1, MT2A, MTERF3, MTERF4, MTG1, MTHFD1, MTRF1L, MTRFR,
MUS81, MYB, MYL12B, MYO18A, MZF1, NARS2, NBPF15, NCDN, NCOA5, NDUFA10, NDUFA13, NDUFA9, NDUFAF1, NDUFAF4, NDUFAF7, NDUFB2, NDUFB3, NDUFB5, NDUFB7, NDUFB9, NDUFC1, NDUFC2, NDUFS1, NDUFS3, NDUFS7,
NDUFS8, NDUFV2, NGRN, NIPBL, NMNAT1, NOA1, NPIPB5, NPIPB6, NPM3, NSMCE4A, NSUN4, NUP58, NUPR2, OGA, OGDH, OGFOD1, OR2A1, OR3A3, OST4, OXSM, PABIR1, PAGR1, PAICS, PALM3, PARN,
PAXIP1, PCGF2, PDCD6IP, PDCL, PDE12, PDS5A, PFAS, PGP, PHAF1, PLGLB2, PMM2, POLE3, POLE4, POLG, PPCS, PPM1D, PPP2R2A, PRAMEF5, PRPF39, PSD4, PSMF1, PSPC1, PTCD1, PUM1, PUS1,
RAB10, RAB7A, RABL2A, RAC3, RAD1, RAPGEF1, RASL10A, RB1CC1, RBM34, RBM38, RBM4, RBSN, RBX1, REXO2, RFK, RHOA, RHPN1, RMI2, RMND1, RMND5A, RNASEH2A, RNF31, RPIA, RPL13A, RPUSD3,
RPUSD4, RRAGA, RTN4IP1, SAMD4B, SCO1, SCO2, SDHAF1, SEC23B, SEC23IP, SEC31A, SEPHS1, SETD1B, SIVA1, SLC1A5, SLC25A1, SLC25A19, SLC25A22, SLC30A9, SLC31A1, SLC38A2, SLC39A10, SLC3A2, SLC4A1AP, SLC4A7, SLC7A1,
SLIRP, SLTM, SLX9, SMARCA4, SMARCD1, SNAP29, SNRPB2, SPTSSA, SREK1, SRRD, SSB, STAMBP, STK11, STRA13, SUCLG1, SUZ12, SYNCRIP, SYVN1, TADA1, TADA2B, TAF12, TAF3, TAF5L, TECR, TEFM,
TFAP4, TFB1M, TFG, TGFBRAP1, TIE1, TIMMDC1, TIPRL, TLCD1, TMED10, TMEM242, TMEM41B, TOMM70, TRAF2, TRAPPC2L, TRIT1, TRMT10C, TRMT61A, TRNAU1AP, TRUB2, TSC2, TXN2, TYMS, TYW1B, UBAP2L, UBE2O,
UBE2Q2P16, UBE2S, UCHL5, UMPS, UQCC1, UQCC2, UQCR10, UROS, USP17L5, USP50, UXS1, VCPIP1, VPS39, VPS45, VPS54, VPS72, WARS2, WASHC3, WDR48, WDR83, WNT7A, WRAP53, XRCC1, XYLT2, YBEY,
YTHDF2, YWHAE, ZC3H13, ZEB2, ZNF335, ZNF506, ZNF638, ZNFX1, ZNHIT1
